Structure: midbrain-hindbrain junction
Species: Mus musculus
Database: Alliance of Genome Resources curated wild-type expression
Identifier: EMAPA:32857
Parent terms: part of future brain; part of brain
Aspect: anatomical structure

Genes expressed here (202):
- Abcc4: (TS17, RNA in situ) PMID:22102609
- Adap2: (TS12, RNA in situ) PMID:24711647
- Adra1a: (TS23, RNA in situ) PMID:21267068
- Ano1 (anoctamin 1, calcium activated chloride channel): (TS20, RNA in situ) PMID:19059364
- Ano10: (TS17, RNA in situ) PMID:19059364
- Ano6: (TS17, RNA in situ) PMID:19059364
- Arl4a: (TS15, RNA in situ) PMID:10980193; (TS14, RNA in situ) PMID:10980193
- Asb4: (TS23, RNA in situ) PMID:21267068
- Ascl1 (achaete-scute family bHLH transcription factor 1): (TS22, RNA in situ) PMID:37298722
- Atoh1: (TS17, RNA in situ) PMID:9449674; (TS24, knock-in reporter) PMID:16202707; 4 more
- Atp1a3: (TS17, RNA in situ) PMID:8203495
- Barhl1: (TS17, RNA in situ) PMID:10814725
- Bcl11a: (TS22, knock-in reporter) PMID:27453576
- Bmp7: (TS14, knock-in reporter) PMID:17936743
- Brpf1: (TS19, knock-in reporter) PMID:24646517; (TS21, knock-in reporter) PMID:24646517
- C130023C23Rik: (TS23, RNA in situ) PMID:21267068
- C1ql4: (TS23, RNA in situ) PMID:21267068
- Casp8: (TS17, RNA in situ) PMID:9729047
- Ccnd2 (cyclin D2): (TS17, RNA in situ) PMID:16651541
- Cdh11: (TS19, RNA in situ) PMID:8853994
- Celsr1: (TS17, RNA in situ) PMID:9858697
- Chd8 (chromodomain helicase DNA binding protein 8): (TS20, RNA in situ) PMID:30277262
- Cnpy1: (TS19, RNA in situ) PMID:25252942; (TS17, RNA in situ) PMID:22102609
- Cntnap3: (TS23, RNA in situ) PMID:21267068
- Col2a1: (TS23, RNA in situ) PMID:8405667
- Cyp26b1: (TS22, RNA in situ) PMID:11744378; (TS19, RNA in situ) PMID:11520679
- Dbh: (TS19, RNA in situ) PMID:8922421
- Dcc: (TS23, RNA in situ) PMID:33195252; (TS26, RNA in situ) PMID:33195252; 2 more
- Dmbx1: (TS17, RNA in situ) PMID:12055180
- Dmrta1: (TS20, RNA in situ) PMID:41630050
- Dmrtb1: (TS20, RNA in situ) PMID:41630050; (TS28, RNA in situ) PMID:41630050; 1 more
- Dnajc22: (TS23, RNA in situ) PMID:21267068
- Drd2: (TS17, RNA in situ) PMID:8601467
- Drd3: (TS17, RNA in situ) PMID:8601467
- Dusp6: (TS12, RNA in situ) PMID:12128234; (TS15, RNA in situ) PMID:12128234; 1 more
- Ebf3: (TS26, RNA in situ) PMID:37298722; (TS23, RNA in situ) PMID:37298722
- Efna5: (TS22, immunohistochemistry) PMID:20738842; (TS20, immunohistochemistry) PMID:20738842; 1 more
- En1: (TS16, immunohistochemistry) PMID:1680044; (TS17, immunohistochemistry) PMID:9362461; 27 more
- En2 (engrailed 2): (TS17, RNA in situ) PMID:22102609; (TS17, RNA in situ) PMID:12435361; 16 more
- Enc1: (TS26, RNA in situ) PMID:37298722
- Eps8: (TS20, RNA in situ) PMID:7566980; (TS22, RNA in situ) PMID:7566980
- Esyt3: (TS17, knock-in reporter) PMID:25486202
- Evx1: (TS20, RNA in situ) PMID:7579515
- Evx2: (TS20, RNA in situ) PMID:7579515
- Ezr: (TS15, RNA in situ) PMID:15465499; (TS19, RNA in situ) PMID:15465499; 4 more
- Fbxw4: (TS23, RNA in situ) PMID:21267068
- Fgf15: (TS15, RNA in situ) PMID:11922976
- Fgf17: (TS13, RNA in situ) PMID:10381577; (TS13, RNA in situ) PMID:10751172; 16 more
- Fgf18 (fibroblast growth factor 18): (TS13, RNA in situ) PMID:10751172; (TS17, RT-PCR) PMID:36745673; 4 more
- Fgf8: (TS19, RNA in situ) PMID:37298722; (TS19, RNA in situ) PMID:21172336; 78 more
- Fgfbp1: (TS20, immunohistochemistry) PMID:11819092
- Fgfrl1: (TS20, RNA in situ) PMID:19544582
- Flrt3 (fibronectin leucine rich transmembrane protein 3): (TS13, RNA in situ) PMID:19635589
- Foxb1: (TS17, RNA in situ) PMID:9878737; (TS15, RNA in situ) PMID:9878737
- Foxd2: (TS21, RNA in situ) PMID:9510020
- Foxp1: (TS21, RNA in situ) PMID:12711548
- Foxp2: (TS23, RNA in situ) PMID:37298722
- Fzd1: (TS19, RNA in situ) PMID:35831952; (TS17, RNA in situ) PMID:17582687
- Fzd10: (TS20, RNA in situ) PMID:17582687; (TS17, RNA in situ) PMID:35831952; 3 more
- Fzd3: (TS20, RNA in situ) PMID:17582687; (TS17, RNA in situ) PMID:35831952; 2 more
- Fzd5: (TS19, RNA in situ) PMID:35831952; (TS17, RNA in situ) PMID:35831952
- Fzd6: (TS19, RNA in situ) PMID:35831952; (TS19, RNA in situ) PMID:18364260; 3 more
- Fzd7 (frizzled class receptor 7): (TS17, RNA in situ) PMID:35831952; (TS19, RNA in situ) PMID:35831952
- Fzd8: (TS19, RNA in situ) PMID:35831952; (TS20, RNA in situ) PMID:17582687
- Fzd9: (TS19, RNA in situ) PMID:35831952; (TS17, RNA in situ) PMID:35831952
- Gbx2: (TS17, RNA in situ) PMID:11532921; (TS15, RNA in situ) PMID:16530751; 8 more
- Gjd2: (TS20, RNA in situ) PMID:11117498
- Glis3: (TS16, RNA in situ) PMID:14500813
- Gpr151: (TS17, RNA in situ) PMID:15111018
- Grk3: (TS23, RNA in situ) PMID:21267068
- Gsc2: (TS21, RNA in situ) PMID:20921407; (TS23, RNA in situ) PMID:20921407
- Hes1: (TS19, RNA in situ) PMID:20547764; (TS20, RNA in situ) PMID:20547764
- Hes3: (TS16, RNA in situ) PMID:9152013; (TS19, RNA in situ) PMID:21172336; 4 more
- Hey2: (TS19, RNA in situ) PMID:10415358
- Hmgb1: (TS22, immunohistochemistry) PMID:12609598
- Hs6st2: (TS23, RNA in situ) PMID:21267068
- Htra1: (TS20, immunohistochemistry) PMID:15557215
- Id2 (inhibitor of DNA binding 2): (TS22, RNA in situ) PMID:7637581
- Id4: (TS19, RNA in situ) PMID:37298722
- Igfbp5: (TS15, RNA in situ) PMID:10926090
- Il17rd: (TS20, immunohistochemistry) PMID:23643382
- Irx1: (TS19, RNA in situ) PMID:37298722; (TS23, RNA in situ) PMID:37298722
- Irx2: (TS23, RNA in situ) PMID:37298722; (TS19, RNA in situ) PMID:37298722
- Irx3: (TS13, RNA in situ) PMID:14651936
- Isl1: (TS19, knock-in reporter) PMID:23906961
- Ism1: (TS13, RNA in situ) PMID:24675886; (TS13, RNA in situ) PMID:22008794; 2 more
- Kmt2a: (TS17, knock-in reporter) PMID:11536426
- Lgr5: (TS19, RNA in situ) PMID:9920770; (TS20, RNA in situ) PMID:9920770
- Lhx1: (TS19, RNA in situ) PMID:37298722
- Lhx2: (TS21, RNA in situ) PMID:9880598
- Lhx5: (TS19, RNA in situ) PMID:37298722; (TS22, RNA in situ) PMID:37298722
- Lhx9: (TS21, RNA in situ) PMID:9880598; (TS23, RNA in situ) PMID:37298722
- Lmo7: (TS19, RNA in situ) PMID:19035355; (TS17, RNA in situ) PMID:19035355
- Lmod2: (TS23, RNA in situ) PMID:21267068
- Lmx1b: (TS17, knock-in reporter) PMID:15562281; (TS19, RNA in situ) PMID:33568816; 1 more
- Lpar4: (TS13, RNA in situ) PMID:18924241; (TS15, RNA in situ) PMID:18924241
- Lrrc14: (TS18, RNA in situ) PMID:19720120; (TS21, RNA in situ) PMID:19720120; 1 more
- Lrrtm1: (TS23, RNA in situ) PMID:21267068
- Mafb: (TS16, immunohistochemistry) PMID:10693804
- Mapk1: (TS15, immunohistochemistry) PMID:12925581; (TS13, immunohistochemistry) PMID:12925581; 1 more
- Mapk3: (TS14, immunohistochemistry) PMID:12925581; (TS13, immunohistochemistry) PMID:12925581; 1 more
- Meis2: (TS23, RNA in situ) PMID:37298722; (TS22, RNA in situ) PMID:37298722; 1 more
- Mest: (TS19, RNA in situ) PMID:28958789
- Mid1: (TS19, RNA in situ) PMID:20181585; (TS20, RNA in situ) PMID:20181585; 1 more
- Mir125b-1: (TS15, RNA in situ) PMID:16369549
- Mir125b-2: (TS15, RNA in situ) PMID:16369549
- Mllt3: (TS19, knock-in reporter) PMID:12242306; (TS19, knock-in reporter) PMID:19000783; 4 more
- Mllt6: (TS17, knock-in reporter) PMID:21170927
- Mrps6: (TS23, RNA in situ) PMID:21267068
- Ms4a3: (TS18, immunohistochemistry) PMID:15704002; (TS20, immunohistochemistry) PMID:15704002
- Myt1l: (TS21, RNA in situ) PMID:24214099; (TS20, RNA in situ) PMID:24214099
- Nipbl: (TS21, RNA in situ) PMID:26206533
- Nkx2-9: (TS22, knock-in reporter) PMID:34884468; (TS20, knock-in reporter) PMID:34884468; 1 more
- Npnt: (TS23, RNA in situ) PMID:21267068
- Nrp1: (TS15, RNA in situ) PMID:33322598
- Nrp2: (TS14, RNA in situ) PMID:17443771; (TS13, RNA in situ) PMID:17443771
- Nsun2: (TS17, RNA in situ) PMID:23816522
- Nsun3: (TS17, RNA in situ) PMID:23816522
- Nsun4: (TS17, RNA in situ) PMID:23816522
- Nsun5: (TS17, RNA in situ) PMID:23816522
- Ntn1: (TS23, RNA in situ) PMID:21267068; (TS23, RNA in situ) PMID:33195252; 3 more
- Ntrk2: (TS15, RNA in situ) PMID:2171894
- Otp: (TS20, RNA in situ) PMID:7913821
- Otx2: (TS17, RNA in situ) PMID:8555108; (TS12, RNA in situ) PMID:14745958; 5 more
- P2rx3: (TS15, immunohistochemistry) PMID:12351197
- Pam (peptidylglycine alpha-amidating monooxygenase): (TS23, RNA in situ) PMID:21267068
- Parm1: (TS19, RNA in situ) PMID:22766399
- Pax2: (TS16, RNA in situ) PMID:16530751; (TS13, immunohistochemistry) PMID:1457381; 28 more
- Pax3: (TS18, immunohistochemistry) PMID:38501709
- Pax5: (TS17, RT-PCR) PMID:36745673; (TS12, RNA in situ) PMID:16530751; 11 more
- Pax8 (paired box 8): (TS23, RNA in situ) PMID:21267068; (TS23, RNA in situ) PMID:1283313; 4 more
- Pcna: (TS15, immunohistochemistry) PMID:8645597
- Phox2a: (TS17, RNA in situ) PMID:7910552; (TS19, immunohistochemistry) PMID:8922421; 1 more
- Phox2b (paired-like homeobox 2b): (TS17, immunohistochemistry) PMID:9374403
- Pou4f1: (TS15, immunohistochemistry) PMID:8645597
- Prr15: (TS19, RNA in situ) PMID:12768423; (TS15, RNA in situ) PMID:12768423; 1 more
- Ptprg: (TS20, knock-in reporter) PMID:16782895; (TS17, knock-in reporter) PMID:16782895
- Rapgef5: (TS15, RNA in situ) PMID:31163262; (TS17, RNA in situ) PMID:31163262
- Rdh10: (TS15, RNA in situ) PMID:17849458
- Rdh5 (retinol dehydrogenase 5): (TS16, RNA in situ) PMID:9539749; (TS18, RNA in situ) PMID:9539749
- Rev3l: (TS22, RNA in situ) PMID:26068067
- Rftn1: (TS23, RNA in situ) PMID:21267068
- Rgs4: (TS17, RNA in situ) PMID:14627646
- Rmst: (TS15, RNA in situ) PMID:20062813; (TS17, RNA in situ) PMID:20062813
- Robo3: (TS16, immunohistochemistry) PMID:30697732
- Rybp: (TS17, immunohistochemistry) PMID:16055728
- Sall1: (TS23, RNA in situ) PMID:21267068
- Scgn: (TS23, RNA in situ) PMID:21267068
- Sema6c: (TS21, RNA in situ) PMID:12110693
- Sema6d (sema domain, transmembrane domain (TM), and cytoplasmic domain, (semaphorin) 6D): (TS21, RNA in situ) PMID:12110693
- Sfrp1: (TS19, RNA in situ) PMID:37298722; (TS13, RNA in situ) PMID:9739103; 1 more
- Shc4: (TS17, RNA in situ) PMID:22948967
- Shh: (TS20, RNA in situ) PMID:19298856; (TS17, RNA in situ) PMID:19298856; 1 more
- Shox2: (TS20, RNA in situ) PMID:25528224; (TS20, immunohistochemistry) PMID:25528224; 1 more
- Sim1: (TS17, RNA in situ) PMID:8812055; (TS20, RT-PCR) PMID:21541283
- Smc1a: (TS21, RNA in situ) PMID:26206533
- Snca: (TS17, immunohistochemistry) PMID:19885730; (TS15, immunohistochemistry) PMID:19885730; 1 more
- Sorcs1: (TS22, RNA in situ) PMID:24715575
- Sorcs3: (TS22, RNA in situ) PMID:24715575; (TS20, RNA in situ) PMID:24715575
- Sox10: (TS15, knock-in reporter) PMID:17897962
- Sox2: (TS13, RNA in situ) PMID:14651936
- Sp5 (trans-acting transcription factor 5): (TS18, RNA in situ) PMID:11071760; (TS15, RNA in situ) PMID:11071760
- Sp8: (TS14, RNA in situ) PMID:14526104; (TS20, RNA in situ) PMID:14526104; 1 more
- Spred2: (TS21, knock-in reporter) PMID:20882678; (TS19, knock-in reporter) PMID:20882678; 1 more
- Spry1: (TS12, RNA in situ) PMID:16530751; (TS17, RNA in situ) PMID:16571630; 5 more
- Spry4: (TS20, knock-in reporter) PMID:29964027; (TS18, knock-in reporter) PMID:29964027; 1 more
- Sst: (TS23, RNA in situ) PMID:37298722; (TS19, RNA in situ) PMID:37298722
- Stra6: (TS15, RNA in situ) PMID:9203140
- Tal1: (TS21, RNA in situ) PMID:9931488; (TS22, RNA in situ) PMID:37298722
- Tal2: (TS22, RNA in situ) PMID:37298722; (TS21, RNA in situ) PMID:9931488
- Tcf12 (transcription factor 12): (TS17, RNA in situ) PMID:10548422; (TS19, RNA in situ) PMID:28958789
- Tcf7l2 (transcription factor 7 like 2, T cell specific, HMG box): (TS19, RNA in situ) PMID:37298722
- Tfap2e: (TS15, RNA in situ) PMID:15305293
- Tgfbr2: (TS22, RNA in situ) PMID:8119124
- Th: (TS20, immunohistochemistry) PMID:41630050; (TS20, immunohistochemistry) PMID:12435361
- Tlx1: (TS20, RNA in situ)
- Tubb3: (TS20, immunohistochemistry) PMID:25528224
- Vsx2: (TS18, RNA in situ) PMID:7914735
- Wls: (TS23, immunohistochemistry) PMID:25209290; (TS21, immunohistochemistry) PMID:25209290; 5 more
- Wnt1: (TS15, RNA in situ) PMID:35831952; (TS15, RNA in situ) PMID:9405645; 21 more
- Wnt10b: (TS19, RNA in situ) PMID:35831952; (TS15, RNA in situ) PMID:35831952
- Wnt11 (WNT family member 11): (TS19, RNA in situ) PMID:35831952
- Wnt16: (TS19, RNA in situ) PMID:35831952
- Wnt2b: (TS19, RNA in situ) PMID:35831952
- Wnt3 (WNT family member 3): (TS17, RNA in situ) PMID:35831952; (TS19, RNA in situ) PMID:35831952
- Wnt3a (WNT family member 3A): (TS17, RNA in situ) PMID:35831952
- Wnt4: (TS19, RNA in situ) PMID:35831952; (TS17, RNA in situ) PMID:35831952
- Wnt5a: (TS19, RNA in situ) PMID:35831952; (TS19, RNA in situ) PMID:18364260; 2 more
- Wnt5b: (TS19, RNA in situ) PMID:35831952; (TS15, RNA in situ) PMID:35831952; 1 more
- Wnt7a: (TS15, RNA in situ) PMID:35831952; (TS19, RNA in situ) PMID:35831952; 1 more
- Wnt7b: (TS19, RNA in situ) PMID:35831952; (TS17, RNA in situ) PMID:35831952; 1 more
- Wnt8a: (TS19, RNA in situ) PMID:35831952
- Wnt8b: (TS19, RNA in situ) PMID:35831952
- Wnt9a: (TS19, RNA in situ) PMID:35831952; (TS19, RNA in situ) PMID:18364260
- Wnt9b: (TS19, RNA in situ) PMID:35831952
- Zcchc7: (TS23, RNA in situ) PMID:21267068
- Zfhx3: (TS26, RNA in situ) PMID:37298722
- Zfhx4: (TS26, RNA in situ) PMID:37298722
- Zfp462: (TS19, RNA in situ) PMID:17207666
- Zfp503: (TS17, RNA in situ) PMID:21945624; (TS13, RNA in situ) PMID:21945624; 1 more
- Zic1: (TS19, RNA in situ) PMID:26340333
- Zic4: (TS17, RNA in situ) PMID:15895369
